RNA cap binding
Candida dubliniensis CD36, Gene Ontology annotations

Binding to a 7-methylguanosine (m7G) group or derivative located at the 5' end of an RNA molecule.

Identifier: GO:0000339
Parent terms: is a RNA binding
Child terms with annotated genes: RNA 7-methylguanosine cap binding (2)
Aspect: molecular function
Evidence codes: IEA electronic annotation

Genes annotated directly (1):
- GCR3 (Gcr3p): enables, IEA

Further genes annotated to more specific terms (2):
CD36_52890, CD36_71050
